Relations of Homo sapiens TCEAL2 in curated interaction databases, through Pathway Commons

TCEAL2 interacts with APP (BioGRID) [PMID 21832049]; AURKA (BioGRID) [PMID 23443559, 28218735]; CCNY (BioGRID) [PMID 33961781]; CCNYL1 (BioGRID) [PMID 33961781]; CUL4B (IntAct/BioGRID) [PMID 21145461]; ERBB2 (IntAct/BioGRID) [PMID 25640309]; FBXO25 (BioGRID) [PMID 23940030]; HMGCS1 (BioGRID) [PMID 19953087]; LRRFIP1 (IntAct/BioGRID) [PMID 28514442, 33961781]; MGME1 (BioGRID) [PMID 33961781]; MYL9 (BioGRID) [PMID 33961781]; NEDD4L (BioGRID) [PMID 19953087]; NELFB (IntAct) [PMID 20195357]; NMRAL1 (BioGRID) [PMID 31796584]; NR3C1 (IntAct) [PMID 20195357]; PCDHA12 (IntAct/BioGRID) [PMID 28514442, 33961781]; PHB1 (IntAct) [PMID 20195357]; RNF123 (BioGRID) [PMID 29676528]; SQSTM1 (IntAct) [PMID 20562859]; SRPK1 (IntAct) [PMID 23602568]; TBC1D24 (BioGRID) [PMID 33961781]; TCEAL1 (IntAct/BioGRID) [PMID 19615732]; TCEAL4 (IntAct/BioGRID) [PMID 19615732, 33961781]; TFCP2 (IntAct) [PMID 20195357]; TMEM68 (BioGRID) [PMID 33961781].
TCEAL2 interacts with TNIP2 (BioGRID) [PMID 27609421]; USP11 (IntAct/BioGRID) [PMID 19615732, 33567341, 33961781]; USP15 (BioGRID) [PMID 33961781]; USP4 (BioGRID) [PMID 33961781]; USP7 (BioGRID) [PMID 33961781].